Organism: Homo sapiens
Source: Enrichr library Rare Diseases AutoRIF ARCHS4 Predictions
Set type: genes associated with a disease
Resource: https://amp.pharm.mssm.edu/geneshot/

Genes (200):
PMP2, SOCS3, IL15RA, IFI30, PLD3, PFKFB3, TICAM1, TOLLIP, RGL1, KMO, ATP6V1B2, TPRA1, FGF1, HEXA, MAFB, LHFPL2, P2RX4, SGPP2, GADD45G, CD40, PCDHGC3, RNF19B, SEMA6B, FFAR3, FTH1,
MMP9, C1QA, SLC43A2, NFKB2, TNF, ICAM1, CD163, TTYH2, OSCAR, IER3, TREM2, CEBPB, RELB, GAS7, NDRG2, FLVCR2, ARHGEF10L, CD274, PLAUR, SPHK1, GM2A, GPR137B, EMILIN2, CTSB, LGMN,
GPR84, SLAMF7, KCNN4, CCL2, BCL3, SLC49A3, CCRL2, SOD2, METRNL, ADCYAP1R1, WBP2, PLEKHO2, NFKBIE, SLAMF1, GLMP, ACP5, APOE, NIPAL4, GRINA, LILRB1, HMOX1, PILRA, ZFYVE28, PLEKHB1, CTSL,
IL10, ZC3H12A, ENG, C1QL1, P2RX7, SIGLEC1, ABHD12, CXCL3, TNFRSF1B, TNIP3, TNFAIP2, CTSA, IL1RN, MMP19, CHMP4B, GRAMD1A, SERPINB2, LAMP1, TMEM51, SRC, C14orf132, COXFA4L3, PLA2G7, CH507-9B2.1, CLIP2,
CYP1B1, SCD5, FPR3, GRN, IL1B, RNASE1, FAM20C, EHD1, WI2-1896O14.1, FNIP2, SQOR, CSF1R, GPR132, CLEC5A, ADORA2A, PLEKHM2, TSPAN33, IFI35, TOM1, TNS3, CMKLR1, CCR5, FTL, LILRB5, HEXB,
GSDME, ACOD1, ARHGAP31, ACP2, ARL8A, MAN2B1, ABR, RASSF4, AMPD3, FOLR2, CD68, TSC22D4, IRAK2, GPRC5B, IFNGR2, CCL3, VSIG4, SPSB1, NINJ1, GCH1, PKD2L1, CD81, OR7E7P, APOL2, C1QC,
IL27, TNIP1, TRAF1, CCL3L3, CTSD, LACTB, NR1H3, TNFSF9, NEURL3, UNC79, FUCA1, P2RY6, SLC15A3, RAB7B, IRF5, TPP1, DAAM2, DHX58, SIRPA, OLIG1, CST3, STAB1, MCOLN1, LILRB4, RP11-295K3.1,
DAGLA, CNP, EPB41L3, EPOP, ABCD1, TYMP, FCGRT, LILRB2, CTSZ, SLC2A6, CPE, KCNJ10, PSAP, TRIP10, CD63, NCS1, CAPG, AQP4, CD14, DRAM1, NPL, ATP6V0D1, CREG1, CXCL16, NPC2

Set: Parkinson disease 3
